Organism: Xenopus laevis
Source: Gene Ontology annotations
Aspect: molecular function
Evidence codes: IEA electronic annotation

Genes annotated directly (1):
- cad.L: enables, IEA

GO term: dihydroorotase activity
Catalysis of the reaction: (S)-dihydroorotate + H2O = N-carbamoyl-L-aspartate + H+.
Identifier: GO:0004151
Parent terms: is a hydrolase activity, acting on carbon-nitrogen (but not peptide) bonds, in cyclic amides
